GO term: phosphatidylcholine lysophospholipase A1 activity
Species: Drosophila melanogaster
Database: Gene Ontology annotations
Description: Catalysis of the reaction: a 1-acyl-sn-glycero-3-phosphocholine + H2O = a fatty acid + H+ + sn-glycerol 3-phosphocholine.
Identifier: GO:0004622
Synonyms: phosphatidylcholine lysophospholipase A1-type activity
Parent terms: is a lysophospholipase A1 activity
Aspect: molecular function
Evidence codes: IBA biological aspect of ancestor; IEA electronic annotation; ISS sequence or structural similarity

Genes annotated directly (5):
- CG7365 (uncharacterized protein): enables, IEA; ISS
- CG11029 (uncharacterized protein): enables, IEA; ISS
- CG5412 (uncharacterized protein): enables, ISS
- sws (swiss cheese): enables, IEA; ISS; IBA
- Apt1 (Acyl-protein thioesterase 1): enables, ISS; IBA
